# P-type Calcium Transporter Activity (GO:0005388)

Organism: Homo sapiens
Source: Enrichr library GO Molecular Function 2026
Set type: genes annotated to a Gene Ontology molecular function
Resource: http://www.geneontology.org/

Genes (9):
- ATP2A1 (ATPase sarcoplasmic/endoplasmic reticulum Ca2+ transporting 1)
- ATP2A2 (ATPase sarcoplasmic/endoplasmic reticulum Ca2+ transporting 2)
- ATP2A3 (ATPase sarcoplasmic/endoplasmic reticulum Ca2+ transporting 3)
- ATP2B1 (ATPase plasma membrane Ca2+ transporting 1)
- ATP2B2 (ATPase plasma membrane Ca2+ transporting 2)
- ATP2B3 (ATPase plasma membrane Ca2+ transporting 3)
- ATP2B4 (ATPase plasma membrane Ca2+ transporting 4)
- ATP2C1 (ATPase secretory pathway Ca2+ transporting 1)
- ATP2C2 (ATPase secretory pathway Ca2+ transporting 2)
